Organism: Homo sapiens
Source: Enrichr library Rare Diseases AutoRIF Gene Lists
Set type: genes associated with a disease
Resource: https://amp.pharm.mssm.edu/geneshot/

Genes (112):
- ABO (ABO, alpha 1-3-N-acetylgalactosaminyltransferase and alpha 1-3-galactosyltransferase)
- ACD (ACD shelterin complex subunit and telomerase recruitment factor)
- ACE (angiotensin I converting enzyme)
- AFM (afamin)
- AGA (aspartylglucosaminidase)
- AHR (aryl hydrocarbon receptor)
- ANG (angiogenin)
- APC (APC regulator of Wnt signaling pathway)
- APCS (amyloid P component, serum)
- ARC (activity regulated cytoskeleton associated protein)
- BAD (BCL2 associated agonist of cell death)
- BAX (BCL2 associated X, apoptosis regulator)
- BCR (BCR activator of RhoGEF and GTPase)
- C2 (complement C2)
- C3 (complement C3)
- CA2 (carbonic anhydrase 2)
- CASP3 (caspase 3)
- CCL2 (C-C motif chemokine ligand 2)
- CCL5 (C-C motif chemokine ligand 5)
- CCS (copper chaperone for superoxide dismutase)
- CD14 (CD14 molecule)
- CD36 (CD36 molecule (CD36 blood group))
- CD4 (CD4 molecule)
- CD40 (CD40 molecule)
- CD80 (CD80 molecule)
- CD86 (CD86 molecule)
- CHAD (chondroadherin)
- CIC (capicua transcriptional repressor)
- COIL (coilin)
- CPD (carboxypeptidase D)
- CPE (carboxypeptidase E)
- CRP (C-reactive protein)
- CXCL10 (C-X-C motif chemokine ligand 10)
- CXCL9 (C-X-C motif chemokine ligand 9)
- CXCR3 (C-X-C motif chemokine receptor 3)
- CYP2B6 (cytochrome P450 family 2 subfamily B member 6)
- CYP2D6 (cytochrome P450 family 2 subfamily D member 6 (gene/pseudogene))
- CYP3A4 (cytochrome P450 family 3 subfamily A member 4)
- CYP3A5 (cytochrome P450 family 3 subfamily A member 5)
- DAO (D-amino acid oxidase)
- DBP (D-box binding PAR bZIP transcription factor)
- DDT (D-dopachrome tautomerase)
- DHFR (dihydrofolate reductase)
- DHODH (dihydroorotate dehydrogenase (quinone))
- DHPS (deoxyhypusine synthase)
- DST (dystonin)
- F2 (coagulation factor II, thrombin)
- FAS (Fas cell surface death receptor)
- FOXP3 (forkhead box P3)
- FST (follistatin)
- G6PD (glucose-6-phosphate dehydrogenase)
- GAL (galanin and GMAP prepropeptide)
- GLA (galactosidase alpha)
- GPI (glucose-6-phosphate isomerase)
- HAMP (hepcidin antimicrobial peptide)
- HBB (hemoglobin subunit beta)
- HLA-A (major histocompatibility complex, class I, A)
- HLA-DRB1 (major histocompatibility complex, class II, DR beta 1)
- HMOX1 (heme oxygenase 1)
- HP (haptoglobin)
- ICAM1 (intercellular adhesion molecule 1)
- ID1 (inhibitor of DNA binding 1)
- IFNG (interferon gamma)
- IL10 (interleukin 10)
- IL6 (interleukin 6)
- INHA (inhibin subunit alpha)
- KDR (kinase insert domain receptor)
- KIT (KIT proto-oncogene, receptor tyrosine kinase)
- KLHL27 (kelch like family member 27)
- KY (kyphoscoliosis peptidase)
- LUM (lumican)
- MAL (mal, T cell differentiation protein (MAL blood group))
- MALL (mal, T cell differentiation protein like)
- MARCO (macrophage receptor with collagenous structure)
- MARS1 (methionyl-tRNA synthetase 1)
- MIP (major intrinsic protein of lens fiber)
- MOK (MOK protein kinase)
- MSC (musculin)
- MYC (MYC proto-oncogene, bHLH transcription factor)
- MYD88 (MYD88 innate immune signal transduction adaptor)
- NANP (N-acetylneuraminic acid phosphatase)
- NPS (neuropeptide S)
- NTS (neurotensin)
- PALM (paralemmin)
- PAM (peptidylglycine alpha-amidating monooxygenase)
- PDF (peptide deformylase, mitochondrial)
- PIR (pirin)
- POLE (DNA polymerase epsilon, catalytic subunit)
- PROCR (protein C receptor)
- PTMS (parathymosin)
- REN (renin)
- RHO (rhodopsin)
- SCD (stearoyl-CoA desaturase)
- SCT (secretin)
- SELL (selectin L)
- SMS (spermine synthase)
- SPR (sepiapterin reductase)
- SRI (sorcin)
- STAR (steroidogenic acute regulatory protein)
- STAT3 (signal transducer and activator of transcription 3)
- STH (saitohin)
- TANK (TRAF family member associated NFKB activator)
- TERT (telomerase reverse transcriptase)
- TF (transferrin)
- TG (thyroglobulin)
- TLE5 (TLE family member 5, transcriptional modulator)
- TLR2 (toll like receptor 2)
- TLR4 (toll like receptor 4)
- TLR9 (toll like receptor 9)
- TNF (tumor necrosis factor)
- TPR (translocated promoter region, nuclear basket protein)
- UBC (ubiquitin C)

Gene set: Malaria
